# spermatozoon

Organism: Homo sapiens
Source: Harmonizome dataset TISSUES Curated Tissue Protein Expression Evidence Scores
Set type: tissue
Association: protein-tissue associations by integrating evidence from manual literature curation
Measurement: association by literature curation

A motile male gamete of an animal usually with rounded or elongate head and a long posterior flagellum. (BRENDA Tissue and Enzyme Source Ontology, BTO_0001277)

Genes (25):
AKAP3, AKAP4, ATP1B1, CCIN, CD46, DNAI1, EXO1, H3C1, H3C10, H3C11, H3C12, H3C2, H3C3, H3C4, H3C6, H3C7, H3C8, IZUMO4, ODF1, OR7A10, OR7A5, PRM2, SPACA3, SPATA6, WARS1
